Organism: Mus musculus
Source: Gene Ontology annotations
Aspect: biological process
Evidence codes: IBA biological aspect of ancestor; IDA direct assay; IEA electronic annotation; IGI genetic interaction; IMP mutant phenotype; ISO sequence orthology

Genes annotated directly (33):
- Afap1 (actin filament associated protein 1): acts upstream of or within, IMP PMID:25043309
- Aprt (adenine phosphoribosyl transferase): involved in, ISO
- Atp2b2 (ATPase, Ca++ transporting, plasma membrane 2): acts upstream of or within, IMP PMID:15302868
- Atp7b (ATPase, copper transporting, beta polypeptide): acts upstream of or within, IMP PMID:1588441; IMP PMID:6863890 | involved in, IEA
- Cav1 (caveolin 1, caveolae protein): acts upstream of negative effect, IMP PMID:12388746
- Ccnd1 (cyclin D1): acts upstream of or within, IMP PMID:10419681; IGI with Chuk PMID:11747812
- Cdo1 (cysteine dioxygenase 1, cytosolic): involved in, ISO; IEA
- Chuk (conserved helix-loop-helix ubiquitous kinase): acts upstream of or within, IGI with Ccnd1 PMID:11747812; IMP PMID:11747812
- Creb1 (cAMP responsive element binding protein 1): acts upstream of or within, IMP PMID:16141355
- Csn1s1 (casein alpha s1): acts upstream of or within, IMP PMID:21789179
- Csn2 (casein beta): involved in, IBA; ISO
- Csn3 (casein kappa): acts upstream of or within, IMP PMID:16698927 | involved in, IBA; ISO
- Eif2ak3 (eukaryotic translation initiation factor 2 alpha kinase 3): acts upstream of or within, IMP PMID:18852460
- Erbb4 (erb-b2 receptor tyrosine kinase 4): involved in, IMP PMID:10508857; IEA; ISO
- Foxb1 (forkhead box B1): involved in, IMP PMID:11170346
- Ghrhr (growth hormone releasing hormone receptor): acts upstream of or within, IMP PMID:1270792; IMP PMID:2980124
- Gpat4 (glycerol-3-phosphate acyltransferase 4): acts upstream of or within, IMP PMID:16449762 | involved in, IMP PMID:16449762
- Hif1a (hypoxia inducible factor 1, alpha subunit): acts upstream of or within, IMP PMID:12620994
- Kalrn (kalirin, RhoGEF kinase): acts upstream of or within, IMP PMID:23116210
- Med1 (mediator complex subunit 1): acts upstream of or within, IMP PMID:15647257
- Neurl1a (neuralized E3 ubiquitin protein ligase 1A): acts upstream of or within, IMP PMID:11585928
- Nme1 (NME/NM23 nucleoside diphosphate kinase 1): acts upstream of or within, IMP PMID:12848338
- Prlr (prolactin receptor): acts upstream of or within, IGI with Socs1 PMID:11445538; IMP PMID:11706048; IMP PMID:16469767
- Slc6a3 (solute carrier family 6 (neurotransmitter transporter, dopamine), member 3): acts upstream of or within, IMP PMID:9247269
- Socs2 (suppressor of cytokine signaling 2): acts upstream of or within, IGI with Prlr PMID:11445538; IMP PMID:11445538
- Src (src proto-oncogene, non-receptor tyrosine kinase): involved in, IDA PMID:25043309
- Stat5a (signal transducer and activator of transcription 5A): acts upstream of or within, IMP PMID:11706048; IMP PMID:9630227 | involved in, IEA
- Stat5b (signal transducer and activator of transcription 5B): acts upstream of or within, IMP PMID:11706048; IMP PMID:9630227 | involved in, IEA
- Usf2 (upstream transcription factor 2): acts upstream of or within, IMP PMID:12907752
- Vdr (vitamin D (1,25-dihydroxyvitamin D3) receptor): acts upstream of or within, IMP PMID:15178742
- Vegfa (vascular endothelial growth factor A): acts upstream of or within, IMP PMID:17625068
- Xdh (xanthine dehydrogenase): acts upstream of or within, IMP PMID:12502743
- Zbtb7b (zinc finger and BTB domain containing 7B): involved in, IMP PMID:29420538

Genes annotated directly: involved in, IEA (9):
- Hk2 (hexokinase 2)
- mt-Co2 (cytochrome c oxidase II, mitochondrial)
- Slc22a4 (solute carrier family 22 (organic cation transporter), member 4)
- Rplp0 (ribosomal protein lateral stalk subunit P0)
- Uprt (uracil phosphoribosyltransferase)
- Cad (carbamoyl-phosphate synthetase 2, aspartate transcarbamylase, and dihydroorotase)
- Ncoa1 (nuclear receptor coactivator 1)
- Ppara (peroxisome proliferator activated receptor alpha)
- Slc29a1 (solute carrier family 29 (nucleoside transporters), member 1)

Further genes annotated to more specific terms (2):
Gja1 Oxtr

GO term: lactation
The regulated release of milk from the mammary glands and the period of time that a mother lactates to feed her young.
Identifier: GO:0007595
Synonyms: milk secretion
Parent terms: is a body fluid secretion; part of mammary gland development
Child terms with annotated genes: milk ejection reflex (2)
